microRNA set: GO0045184 establishment of protein localization
Species: Rattus norvegicus
Database: miEAA, miRWalk GO mature

microRNAs (1):
- rno-miR-181a-5p
